Gene list: Glycoprotein hormones
Species: Homo sapiens
Database: Harmonizome dataset Reactome Pathways 2014
Link: http://www.reactome.org/PathwayBrowser/#/R-HSA-209822
Set type: pathway

Genes (10):
INHBC CGA FSHB INHA INHBE TSHB CGB3 INHBA LHB INHBB
